# propafenone CTD 00006629

Organism: Homo sapiens
Source: Enrichr library DSigDB
Set type: genes related to a drug: targets, kinase assay hits, perturbation signatures and literature links
Resource: http://tanlab.ucdenver.edu/DSigDB/DSigDBv1.0/

Genes (13):
SLC22A3, CASP7, SLC22A1, ADRB2, CASP3, ADRB1, CYP2D6, DRD1, KCNH2, MTOR, KCNK18, SLC22A4, TDP1
